GO term: 7-methylguanosine mRNA capping
Species: Caenorhabditis elegans
Database: Gene Ontology annotations
Description: The sequence of enzymatic reactions by which the mRNA 5' cap structure, an inverted 7-methylguanosine linked via a 5'-5' triphosphate bridge (m7G(5')ppp(5')X) to the first transcribed residue, is added to a nascent transcript. Additional methylation can occur on the ribose sugars of the first and second nucleotides adjacent to the m7G nRNA cap. These methylations are often referred to as N6,2'-O-dimethyladenosine (m6,2A) and N6,2'-O-dimethylguanosine (m6,2G), respectively.
Identifier: GO:0006370
Synonyms: 5' mRNA capping; 5'-end mRNA processing; mRNA capping
Parent terms: is a mRNA processing; is a 7-methylguanosine RNA capping
Aspect: biological process
Evidence codes: IBA biological aspect of ancestor; IEA electronic annotation; ISS sequence or structural similarity

Genes annotated directly (4):
- cmtr-1 (Cap-specific mRNA (nucleoside-2'-O-)-methyltransferase 1): involved in, ISS; IBA; IEA
- cmtr-2 (Cap-specific mRNA (nucleoside-2'-O-)-methyltransferase 2): involved in, IBA; IEA
- cel-1 (mRNA guanylyltransferase): involved in, IEA; IBA
- tag-72 (mRNA cap guanine-N(7) methyltransferase): involved in, IEA; ISS; IBA
